Organism: Homo sapiens
Source: miEAA, NPInter precursor

microRNAs (2):
- hsa-mir-99b
- hsa-mir-99a

microRNA set: TXNDC17
